Set: Tobacco Smoke Pollution
Species: Homo sapiens
Database: Harmonizome dataset CTD Gene-Chemical Interactions
Link: http://ctdbase.org/detail.go?type=chem&acc=D014028
Set type: chemical
Association: gene-chemical associations by manual literature curation
Measurement: association by literature curation

Genes (308):
A2M, ACAA2, ACADM, ACAT1, ACE2, ACO2, ACSL1, ACTB, ACTG1, ADIPOQ, AFP, AGT, AGXT, AGXT2, AHCY, AHR, AKR1A1, AKT1, ALB, ALDH1B1, ALDH1L1, ALDH2, ALDH5A1, ALDH6A1, ALDH7A1,
ALDOA, ALDOB, ALDOC, ANXA1, ANXA2, ANXA5, APCS, APEX1, APOA1, APOA4, APOE, ARHGDIA, ASS1, ATP5F1A, ATP5F1B, ATP5PO, BCKDHB, BCL2, BCL2L1, BCLAF1, BDH2, C1R, C3, C4B, CALB1,
CALR, CAPZA1, CASP1, CASP14, CASP3, CASP4, CASP6, CASP7, CASP8, CASP9, CAT, CAV1, CAVIN1, CBR1, CBR3, CCL11, CCL19, CCL2, CCL20, CCL22, CCL3, CCL4, CCL7, CCT2, CD86,
CDKN1A, CDKN2A, CDKN2B, CFB, CFL1, CFTR, CHRNA3, CHRNA5, CHRNA7, CLIC1, CLYBL, COL1A1, COL3A1, COPE, COX5A, CP, CPS1, CRP, CRYAB, CRYL1, CSF1, CSF2, CSF3, CTH, CTNNB1,
CX3CL1, CXCL1, CXCL10, CXCL2, CXCL5, CXCL8, CYBB, CYP1A1, CYP1A2, CYP1B1, CYP2A6, DAO, DHRS4, ECH1, ECHS1, EDNRA, EDNRB, EEF1D, EEF1G, EEF2, EGFR, EGR1, EIF2AK3, EIF2S1, ENO1,
ETFA, ETFB, ETFDH, F2RL3, F3, FADD, FAS, FBP1, FGA, FGF2, FGF9, FGG, FHIT, FOXO3, GALM, GAPDH, GATA2, GNPDA1, GOT1, GPD1, GPX1, GSK3B, GSR, GSTA1, GSTA3,
GSTM1, GSTO1, GSTO2, GSTP1, GSTT1, GSTZ1, HBG1, HBG2, HDAC2, HGD, HIBADH, HMGCS2, HPD, HPX, HSD3B2, HSPA5, HSPA8, HSPA9, HSPB1, HTR2A, ICAM1, IDH1, IFNAR1, IFNB1, IFNG,
IGHG1, IGLC1, IL10, IL11, IL18, IL1A, IL1B, IL4, IL6, IL7, INMT, ITGAM, IVD, KCTD12, KHK, KLF4, KRAS, LCAT, LDHB, LDLR, MAP2K1, MAPK1, MAPK3, MAPT, MBP,
MDH2, MDM2, MLH3, MMP1, MMP12, MMP14, MMP9, MPO, MPST, MSH3, MTHFD1, MTPN, NAPRT, NAT1, NCF1, NCF2, NDUFS1, NFE2L2, NFKBIA, NGF, NIPSNAP1, NIPSNAP2, NME1, NOS1, NOS3,
OGG1, OLA1, P4HB, PARK7, PCBP1, PCNA, PDHB, PDIA3, PDIA6, PF4, PGAM1, PGK1, PGLS, PHB1, PMS1, PPARG, PPIA, PPIB, PPP1CA, PPP2R1A, PRDX1, PRDX6, PRKCA, PSMA5, PSMA6,
PSMB5, PTGS2, PURA, RAB24, RAF1, RAPGEF3, RELA, RELB, RPSA, SARDH, SCARB1, SCGB1A1, SDHA, SEPTIN2, SERPINC1, SFTPB, SFTPC, SFTPD, SIRT1, SIRT2, SMAD2, SMAD3, SOD1, SOD2, SORD,
SP1, STAT1, TCF4, TF, TGFB1, TGFBR1, TGFBR2, TIMM50, TIMP1, TLR2, TLR4, TNF, TP53, TP53BP2, TPM3, TUBA1A, TUBA1B, TUBA1C, TUBA4A, TUBB, TUBB2A, TUBB2B, TUBB3, TUBB4A, TUBB7P,
UBA1, VCAM1, VCP, VDAC2, VEGFA, VWF, WNT5A, YWHAE
